GO term: PERK-mediated unfolded protein response
Species: Drosophila melanogaster
Database: Gene Ontology annotations
Description: The series of molecular signals mediated by the endoplasmic reticulum membrane stress sensor PERK (PKR-like ER kinase). Begins with activation of PERK in response to endoplasmic reticulum (ER) stress and ends with regulation of a downstream cellular process, e.g. transcription. The main substrate of PERK is the translation initiation factor eIF2alpha. Serine-phosphorylation of eIF2alpha by PERK inactivates eIF2alpha and inhibits general protein translation. In addition, eIF2alpha phosphorylation preferentially increases the translation of selective mRNAs such as ATF4 (activating transcription factor 4), which up regulates a subset of UPR genes required to restore folding capacity.
Identifier: GO:0036499
Synonyms: endoplasmic reticulum unfolded protein response; PERK signaling; PERK branch of UPR; PKR-like ER kinase signal transduction; UPR signaling by PERK stress sensor
Parent terms: is a ER-nucleus signaling pathway; is a endoplasmic reticulum unfolded protein response; is a integrated stress response signaling
Aspect: biological process
Evidence codes: IDA direct assay; IGI genetic interaction; IMP mutant phenotype

Genes annotated directly (2):
- crc (cryptocephal): involved in, IGI with Dad1 PMID:27693235
- PEK (pancreatic eIF-2alpha kinase): involved in, IDA PMID:12605680; IGI with Dad1 PMID:27693235; IMP PMID:37543696
